Cell type: Cancer stem cell, Gastrointestinal tract, Colorectal Cancer
Species: Homo sapiens
Database: CellMarker 2.0
Papers: Characterization of the intestinal cancer stem cell marker CD166 in the human and mouse gastrointestinal tract. Gastroenterology 2010 (PMID 20826154)
Tissue: Gastrointestinal tract
Condition: Colorectal Cancer

Marker genes (1):
- ALCAM (activated leukocyte cell adhesion molecule): reported as CD166; experiment (PMID 20826154)
